positive regulation of protein ubiquitination (GO:0031398)
Drosophila melanogaster, FlyEnrichr library GO Biological Process GeneRIF

Set type: genes linked to the term through PubMed papers that mention both

Genes (11):
- ci (cubitus interruptus)
- CkIIalpha (casein kinase IIalpha)
- CkIIbeta (Casein kinase II beta subunit)
- dap (dacapo)
- dx (deltex)
- fz (frizzled)
- hh (hedgehog)
- N (Notch)
- shrb (shrub)
- Skp2 (S-phase kinase-associated protein 2)
- smo (smoothened)
